# meiotic chromosome segregation

Organism: Arabidopsis thaliana
Source: Gene Ontology annotations
Aspect: biological process
Evidence codes: IBA biological aspect of ancestor; IEA electronic annotation; IGI genetic interaction; IMP mutant phenotype

The process in which genetic material, in the form of chromosomes, is organized into specific structures and then physically separated and apportioned to two or more sets during M phase of the meiotic cell cycle.

Genes annotated directly (6):
- AT1G61000 (kinetochore protein): involved in, IBA
- AT5G04320 (Shugoshin C terminus): involved in, IEA
- CTF7 (protein CTF7): acts upstream of or within, IMP PMID:23750584
- AT3G10440 (Shugoshin C terminus): involved in, IEA
- AT1G61030 (WAPL (Wings apart-like protein regulation of heterochromatin) protein): acts upstream of or within, IGI with AT1G11060 PMID:25033056 | involved in, IEA
- AT1G11060 (WAPL (Wings apart-like protein regulation of heterochromatin) protein): acts upstream of or within, IGI with AT1G61030 PMID:25033056 | involved in, IEA

Further genes annotated to more specific terms (41):
AHP2, ASY1, ASY2, ASY3, AT1G33500, AT1G48360, AT1G78790, AT3G28370, AT3G44960, AT3G63480, AT4G14970, AT4G18490, AT4G24710, AT5G50930, ATK1, ATM, ATSPO11-1, DMC1, ESP, HEI10, HTR12, MMD1, MPS1, MSH4, MSH5,
MUS81, PHS1, PRD1, PRD3, RBR1, RCK, RPA1A, SCC3, SDS, SMG7, SPO11-2, SUN1, SUN2, SYN1, ZYP1a, ZYP1b

Identifier: GO:0045132
Parent terms: is a nuclear chromosome segregation; is a meiotic cell cycle process; part of meiotic nuclear division
Child terms with annotated genes: male meiosis chromosome segregation (1); homologous chromosome segregation (35); meiotic sister chromatid segregation (4); meiotic chromosome separation (2); meiotic metaphase chromosome alignment (2); meiotic spindle assembly (2)
